Organism: Homo sapiens
Source: miEAA, miRTarBase mature

microRNAs (1):
- hsa-miR-335-5p

microRNA set: APOC1
